Factor: hpl-2 (Chromobox protein homolog hpl-2) (part 1 of 2)
Species: Caenorhabditis elegans
Database: GTRD 18.06
Method: at least one ChIP-seq meta-cluster of the factor in the promoter, -1000 to +100 bp from the transcription start site

Bound genes (3482):
21ur-10044, 21ur-10063, 21ur-10153, 21ur-10205, 21ur-10231, 21ur-10240, 21ur-10270, 21ur-10291, 21ur-10334, 21ur-1041, 21ur-10433, 21ur-10524, 21ur-10547, 21ur-10734, 21ur-1075, 21ur-10800, 21ur-10807, 21ur-10890, 21ur-10927, 21ur-10939, 21ur-10970, 21ur-10995, 21ur-1100, 21ur-1113, 21ur-11143,
21ur-1133, 21ur-11392, 21ur-11395, 21ur-11529, 21ur-11589, 21ur-11598, 21ur-11631, 21ur-11634, 21ur-11680, 21ur-11824, 21ur-11860, 21ur-11937, 21ur-11966, 21ur-12086, 21ur-12119, 21ur-12279, 21ur-1236, 21ur-12373, 21ur-12400, 21ur-12499, 21ur-12529, 21ur-1259, 21ur-1261, 21ur-12675, 21ur-12719,
21ur-12740, 21ur-12748, 21ur-12756, 21ur-12807, 21ur-13055, 21ur-13102, 21ur-13200, 21ur-13224, 21ur-13227, 21ur-13232, 21ur-13256, 21ur-13318, 21ur-13331, 21ur-13371, 21ur-13458, 21ur-13468, 21ur-1357, 21ur-13577, 21ur-13616, 21ur-13651, 21ur-13658, 21ur-13751, 21ur-13802, 21ur-13808, 21ur-13810,
21ur-13828, 21ur-13861, 21ur-14023, 21ur-14027, 21ur-14046, 21ur-14053, 21ur-14069, 21ur-14251, 21ur-14334, 21ur-14338, 21ur-14428, 21ur-14492, 21ur-14536, 21ur-14559, 21ur-14659, 21ur-1471, 21ur-14804, 21ur-14951, 21ur-15002, 21ur-15028, 21ur-15116, 21ur-1518, 21ur-152, 21ur-15210, 21ur-15398,
21ur-15434, 21ur-15674, 21ur-16, 21ur-1607, 21ur-1645, 21ur-1663, 21ur-173, 21ur-1844, 21ur-1880, 21ur-1888, 21ur-2025, 21ur-2039, 21ur-2061, 21ur-2095, 21ur-2153, 21ur-2237, 21ur-2264, 21ur-2361, 21ur-2369, 21ur-2376, 21ur-2438, 21ur-2462, 21ur-2510, 21ur-2555, 21ur-2635,
21ur-2674, 21ur-27, 21ur-271, 21ur-2762, 21ur-2771, 21ur-2834, 21ur-299, 21ur-3203, 21ur-3214, 21ur-3341, 21ur-3479, 21ur-3500, 21ur-3716, 21ur-3824, 21ur-3962, 21ur-3972, 21ur-3978, 21ur-3995, 21ur-400, 21ur-404, 21ur-4044, 21ur-4143, 21ur-4166, 21ur-420, 21ur-4225,
21ur-4327, 21ur-4466, 21ur-4612, 21ur-4760, 21ur-4820, 21ur-483, 21ur-4889, 21ur-4901, 21ur-4914, 21ur-5017, 21ur-5026, 21ur-5027, 21ur-5035, 21ur-5152, 21ur-5226, 21ur-5237, 21ur-5343, 21ur-5517, 21ur-5528, 21ur-5546, 21ur-5629, 21ur-573, 21ur-5791, 21ur-5871, 21ur-5883,
21ur-5888, 21ur-6072, 21ur-6204, 21ur-6278, 21ur-6279, 21ur-6356, 21ur-6372, 21ur-6432, 21ur-6461, 21ur-6496, 21ur-6528, 21ur-6581, 21ur-6602, 21ur-6607, 21ur-6692, 21ur-6720, 21ur-6721, 21ur-6742, 21ur-6862, 21ur-692, 21ur-6973, 21ur-7143, 21ur-7269, 21ur-7285, 21ur-7348,
21ur-7600, 21ur-761, 21ur-7683, 21ur-769, 21ur-7773, 21ur-7809, 21ur-7907, 21ur-7955, 21ur-806, 21ur-8150, 21ur-8153, 21ur-8158, 21ur-8209, 21ur-8213, 21ur-8297, 21ur-8411, 21ur-8573, 21ur-8615, 21ur-865, 21ur-8713, 21ur-8833, 21ur-887, 21ur-8889, 21ur-8944, 21ur-9015,
21ur-9066, 21ur-9313, 21ur-932, 21ur-9399, 21ur-944, 21ur-9572, 21ur-963, 21ur-9674, 21ur-9765, 21ur-9766, 21ur-9904, 21ur-9915, 21ur-9958, 21ur-9975, 2L52.2, aak-2, aakb-2, aakg-5, aat-3, aat-9, abce-1, abcf-2, abhd-11.2, abt-2, abtm-1,
acbp-1, acdh-11, acdh-12, acdh-9, acer-1, acl-6, acl-8, aco-2, acr-17, acs-13, acs-19, acs-2, acsd-1, adal-1, adh-5, adpr-1, adss-1, adt-2, afd-1, afmd-2, agef-1, agt-2, AH9.7, ahcy-1, ahsa-1,
ain-1, aip-1, aipl-1, aka-1, akap-1, akap-17A, akir-1, akt-2, alg-1, alg-5, algn-14, algn-7, alh-11, alh-3, alh-7, allo-1, ama-1, amt-2, anat-1, angl-1, anr-20, anr-38, anr-50, ant-1.1, apb-1,
ape-1, aps-1, aps-3, arf-1, arf-6, ari-1.1, ari-1.4, ari-2, arp-1, arrd-21, arrd-9, arx-1, arx-2, arx-4, asg-2, ash-2, atad-3, atf-4, atf-6, atf-7, atfs-1, atg-2, atg-3, atg-5, atg-9,
atgl-1, atgp-1, atln-1, atm-1, atp-1, atp-2, atp-3, atp-4, atp-5, attf-2, attf-3, attf-6, atx-2, atx-3, B0001.7, B0019.2, B0041.5, B0041.8, B0041.9, B0205.1, B0212.t1, B0238.9, B0250.12, B0250.14, B0250.15,
B0250.17, B0250.19, B0250.5, B0261.7, B0334.17, B0344.3, B0344.4, B0344.5, B0344.t3, B0348.10, B0348.2, B0361.9, B0379.10, B0379.11, B0379.13, B0379.9, B0393.10, B0393.12, B0399.t1, B0399.t10, B0399.t11, B0399.t12, B0399.t13, B0399.t14, B0399.t2,
B0399.t5, B0399.t7, B0399.t8, B0412.6, B0412.7, B0432.10, B0454.12, B0454.14, B0454.16, B0454.20, B0454.21, B0454.22, B0454.25, B0454.26, B0454.5, B0457.14, B0457.17, B0491.6, B0511.17, B0523.6, B0524.5, B0524.6, B0524.7, B0524.8, B0546.3,
B0546.4, baf-1, bag-1, bath-1, bath-11, bath-2, bath-22, bath-27, bath-36, bath-42, bath-5, bca-2, BE0003N10.5, BE0003N10.6, BE0003N10.t1, BE0003N10.t2, BE0003N10.t3, BE0003N10.t4, BE0003N10.t5, BE0003N10.t6, best-13, best-18, best-8, bet-1, bet-2,
blos-1, bmk-1, bop-1, bra-1, brc-1, bre-1, bre-4, btb-14, btb-4, btf-1, C01F6.15, C01G10.10, C01G10.7, C01G10.9, C01G6.4, C01G8.1, C02B4.11, C02F5.12, C03B8.3, C03H5.3, C03H5.5, C04A2.11, C04A2.t1, C04E7.t1, C04G6.12,
C04G6.15, C05C10.3, C05C10.5, C05C10.7, C05D2.13, C05D2.16, C05D2.17, C05G6.t1, C05H8.3, C05H8.4, C06A1.4, C06A1.9, C06A5.3, C06A6.2, C06B3.6, C06B3.7, C06B8.13, C06B8.14, C06B8.7, C06E8.7, C06G1.t1, C07A9.14, C07G1.10, C07H6.2, C07H6.9,
C08B11.13, C08D8.3, C08D8.6, C08E8.12, C08E8.t3, C08F8.13, C08F8.2, C08F8.3, C08F8.9, C09B7.2, C09B8.11, C09E7.8, C09E9.1, C09G9.1, C09H10.11, C09H10.13, C09H10.20, C10C5.9, C10G11.12, C10H11.13, C12D8.25, C13A10.4, C13F10.1, C13F10.7, C14A11.9,
C14B1.2, C14B4.2, C14B9.10, C14C10.8, C14F11.15, C14F11.26, C14F11.29, C14F11.31, C14F11.4, C14F11.t1, C14F5.10, C14F5.11, C15C6.5, C16A11.2, C16A3.11, C16A3.15, C16C10.13, C16C8.14, C16D9.10, C16D9.11, C16D9.13, C17C3.22, C17D12.11, C17D12.14, C17D12.8,
C17G1.9, C17G10.14, C17H12.2, C17H12.30, C17H12.32, C17H12.33, C17H12.35, C17H12.36, C18A11.13, C18A11.t1, C18B12.4, C18B12.9, C18D11.3, C18D4.6, C18E9.5, C18F3.9, C18H7.16, C23H5.12, C23H5.8, C24F3.2, C24F3.7, C24H12.4, C25A1.16, C25F6.10, C25F6.12,
C25F6.15, C25F9.t1, C25F9.t2, C26B2.12, C26F1.13, C26F1.3, C27C12.1, C27C12.4, C27F2.7, C27H6.5, C28G1.2, C28G1.9, C28G1.t1, C29H12.2, C30C11.14, C30D11.5, C30F12.4, C31G12.10, C31G12.11, C31G12.16, C31G12.6, C31G12.8, C31H1.98, C32D5.11, C32D5.8,
C32F10.8, C32F10.9, C33A12.3, C33A12.4, C33B4.4, C33G3.12, C33G3.t2, C34B4.2, C34B7.1, C34C12.2, C34C12.8, C34C12.9, C34D1.4, C34D10.4, C34E10.10, C34E7.5, C34E7.7, C35B1.2, C35B1.t1, C35B8.3, C36B1.16, C36E8.11, C37A2.8, C37A2.t1, C37A5.11,
C37A5.13, C37A5.14, C37A5.15, C37A5.t1, C37C3.16, C37C3.2, C37C3.9, C37H5.15, C37H5.16, C37H5.5, C39B5.15, C39B5.5, C39B5.6, C39E9.12, C41D11.3, C41H7.10, C41H7.2, C42C1.12, C43D7.13, C43D7.17, C43D7.18, C43D7.19, C43G2.25, C44E4.10, C45B11.8,
C45B11.9, C45G9.11, C45G9.2, C46C2.12, C46F11.4, C47A10.t2, C47A10.t4, C47E8.4, C47G2.4, C47G2.6, C48B6.10, C48D1.12, C49A1.14, C49A1.17, C49C3.15, C49G7.14, C49G9.2, C49H3.14, C49H3.3, C50A2.3, C50A2.5, C50A2.6, C50A2.t2, C50B6.3, C52E4.14,
C52E4.8, C52G5.t1, C53B4.3, C53C11.4, C53C7.t1, C53C7.t2, C53D6.6, C53H9.2, C53H9.3, C54C6.9, C54E10.10, C54E10.t1, C54E10.t2, C54E10.t3, C54E10.t4, C54E10.t5, C54E10.t6, C54E10.t7, C54E4.1, C54E4.10, C54E4.5, C54E4.6, C54E4.7, C54E4.8, C54G4.16,
C54H2.10, C56A3.4, C56A3.5, C56C10.14, C56C10.15, cah-4, calf-1, camt-1, cand-1, cap-2, car-1, cars-1, casc-3, catp-7, catp-8, cbd-1, cbp-1, CC8.2, ccar-1, ccch-1, ccch-3, ccep-135, ccf-1, ccr-4, cct-1,
cct-3, cct-7, cct-8, cdc-14, cdc-37, cdc-48.1, cdc-48.2, cdc-48.3, cdc-73, cdk-1, cdk-2, cdk-7, cdk-9, cdkr-3, cdl-1, CE7X_3.2, cebp-1, cec-7, cec-8, ced-6, ced-9, ceh-100, ceh-19, ceh-20, ceh-38,
ceh-39, ceh-74, ceh-91, ceh-92, cept-2, cert-1, cest-3, cey-2, cey-3, cfim-1, cfp-1, cgh-1, cgp-1, chaf-2, chat-1, chc-1, chd-7, che-6, chin-1, chkr-2, chl-1, chmp-7, cids-2, cisd-3.2, citk-1,
cka-1, cku-70, clc-26, clec-115, clec-125, clec-126, clec-2, clec-255, clec-256, clic-1, clp-6, clp-7, clpf-1, clpp-1, cls-2, clu-1, cmd-1, cmtr-1, cnk-1, cnnm-2, cnt-2, cnx-1, coa-4, coa-5, coa-7,
coh-3, col-106, col-111, col-144, col-157, col-166, col-38, col-45, col-71, col-72, col-84, coq-3, cosa-1, cox-11, cox-5A, cox-5B, cox-6A, cox-6B, cpf-1, cpg-1, cpg-2, cpg-22, cpg-23, cpi-2, cpn-3,
cpna-3, cpr-3, cpsf-1, cpsf-4, cpt-1, cpt-2, cpz-1, cpz-2, crh-1, crtc-1, csc-1, csn-1, csn-3, csr-1, ctf-4, ctl-3, cts-1, cul-3, cul-4, cup-14, cus-2, cyc-1, cyc-2.1, cye-1, cyk-4,
cyk-7, cyld-1, cyn-3, cyn-7, cyp-31A3, cyp-33D3, cysl-2, cytb-5.1, czw-1, D1005.10, D1005.4, D1007.15, D1007.20, D1007.22, D1037.1, D1046.11, D1046.6, D1046.t1, D2005.4, D2021.5, D2021.6, D2030.2, D2030.7, D2096.14, dab-1,
dad-1, daf-2, dagl-2, dap-1, dbd-14, dcap-2, dcp-66, dcs-1, dct-1, ddp-1, ddx-10, ddx-15, ddx-17, ddx-19, ddx-35, denn-4, dhhc-8, dhod-1, dhs-11, dhs-25, dhs-3, dib-1, did-2, din-1, dip-2,
dkc-1, dkf-2, DL2.2, dlc-1, dld-1, dli-1, dmd-3, dmd-6, dna-2, dnc-1, dnc-6, dnj-11, dnj-13, dnj-14, dnj-15, dnj-19, dnj-22, dnj-27, dnj-28, dnj-29, dnj-9, dnsn-1, dog-1, dohh-1, dot-1.1,
dpm-3, dpsm-1, dpy-1, dpy-23, drap-1, drp-1, drr-2, dsl-3, dus-2, dyb-1, dyf-19, dyf-3, dyn-1, dys-1, E01A2.9, E01B7.2, E02C12.12, E02C12.15, E02C12.16, E02D9.1, E02H9.3, E04F6.17, E04F6.6, eak-7, ears-2,
eat-17, ech-4, ech-5, ecps-1, ect-2, edc-4, eef-1A.1, eef-1A.2, eef-1B.1, eef-1B.2, eef-1G, eel-1, eelo-2, efhd-1, efk-1, efl-1, egg-5, egl-30, egl-4, egl-9, ego-2, eif-1.A, eif-2alpha, eif-3.B, eif-3.C,
eif-3.D, eif-3.E, eif-3.G, eif-3.H, eif-3.I, eif-3.J, ekl-1, ekl-4, elb-1, elks-1, elmd-1, elof-1, elt-6, emb-1, emb-4, emb-8, emc-2, eme-1, enee-1, enol-1, enu-3.2, enu-3.3, enu-3.5, epc-1, epg-8,
ept-1, eri-12, eri-5, ero-1, etfa-1, etfb-1, evl-18, exo-1, exo-3, exos-2, exos-4.1, eya-1, F01D5.12, F01G4.6, F02D10.11, F02D10.12, F02D10.t2, F02E11.7, F02E11.t1, F02E9.5, F02E9.7, F02H6.4, F07A11.10, F07A11.15, F07A11.9,
F07E5.5, F07H5.5, F08A8.10, F08B6.6, F08F3.8, F08G12.3, F08G2.10, F08G2.13, F08G2.4, F08G2.5, F09A5.10, F09A5.11, F09C8.2, F09E10.10, F09E10.14, F09E5.22, F09E5.3, F09E5.9, F09F7.6, F09G2.14, F09G2.2, F10C1.17, F10C1.18, F10C1.t2, F10G7.9,
F11A10.5, F11A6.10, F11A6.12, F11A6.13, F11A6.14, F11A6.5, F11A6.7, F11A6.9, F11C7.9, F12F6.13, F12F6.14, F13A7.14, F13C5.2, F13D12.11, F13D12.5, F13G11.144, F13H6.23, F14B6.t2, F14B8.t1, F14D1.2, F14E5.2, F15A4.2, F15B9.10, F15B9.14, F15B9.t1,
F15D3.t1, F15G9.8, F15G9.t1, F15G9.t2, F16A11.13, F16A11.9, F17A9.4, F17C11.15, F17H10.1, F18A1.11, F18A1.9, F18A11.5, F18E3.13, F18G5.6, F19B10.1, F20D12.12, F20G2.6, F20H11.4, F21A3.11, F21C10.10, F21D5.7, F22B7.9, F22B7.t4, F22D6.14, F22E5.21,
F22E5.9, F22F1.6, F22F1.9, F22F1.t7, F22F7.2, F22F7.8, F22G12.4, F22G12.t1, F23F12.3, F25B5.3, F25D1.10, F25D1.11, F25F6.4, F25F6.t1, F25F6.t2, F25G6.9, F25H2.15, F25H9.7, F26A3.4, F26E4.14, F26E4.16, F26E4.3, F26F12.3, F26F2.7, F26F4.14,
F26F4.5, F26G1.2, F26H9.5, F27C1.16, F27C1.17, F27C1.2, F28B1.2, F28C6.11, F28D1.13, F28F8.12, F28F8.7, F28F8.t3, F29A7.4, F29C4.12, F29C4.t1, F29F11.13, F29F11.15, F29F11.21, F29F11.7, F29G9.10, F30H5.4, F31B12.3, F31B12.6, F31B12.t1, F31D4.2,
F31F7.1, F31F7.6, F32A11.1, F32B4.5, F32B5.7, F32B5.9, F32D8.13, F32D8.14, F32D8.5, F33A8.11, F33E11.3, F33H2.2, F33H2.3, F34D10.4, F34H10.6, F34H10.8, F35D11.12, F36A2.7, F36A2.9, F36D1.12, F36D1.16, F36D1.17, F36D1.19, F36H1.17, F36H9.4,
F37C4.4, F37C4.5, F37D6.3, F37F2.2, F37F2.4, F37H8.6, F38A5.2, F38B7.15, F38B7.16, F38E11.10, F38E11.9, F38E9.8, F38G1.t2, F39B2.13, F39B2.14, F39G3.3, F40F11.3, F40F11.5, F40F9.14, F40F9.15, F41D9.t3, F41H10.3, F41H10.5, F42A10.6, F42C5.13,
F42C5.9, F42F12.14, F42F12.t1, F42G2.10, F42G2.t1, F42G8.16, F42H10.16, F43C11.14, F43C11.15, F43C9.t1, F43D2.9, F43G6.16, F43G6.3, F44B9.11, F44E5.10, F44E5.4, F44E5.5, F44E5.6, F44E5.7, F44E7.13, F44E7.17, F44E7.4, F44E7.5, F44E7.9, F45D3.9,
F45H10.2, F45H7.10, F45H7.t1, F46B6.15, F46F2.12, F46F3.15, F46F3.23, F46H5.2, F47B7.11, F47B7.12, F47D12.9, F47G4.13, F47G6.t1, F48A11.4, F49C12.11, F49D11.12, F49D11.13, F49D11.t1, F49D11.t2, F52B5.7, F52B5.9, F52C12.6, F52C6.12, F52C6.13, F52C6.2,
F52C6.3, F52C6.4, F52D10.12, F52D10.7, F52H2.14, F52H2.t1, F53A10.2, F53A2.3, F53A3.5, F53A3.8, F53C11.5, F53C3.6, F53E10.1, F53F8.5, F53G12.12, F53G12.16, F53G2.10, F53H1.3, F53H2.4, F54A3.6, F54A3.7, F54C4.6, F54C9.12, F54C9.14, F54C9.16,
F54C9.17, F54D10.5, F54D11.4, F54D12.15, F54D12.21, F54D12.t1, F54D12.t2, F54D5.22, F54D5.9, F54D8.6, F54D8.7, F54E12.2, F54E7.10, F54E7.11, F54F2.13, F54G2.2, F54H12.9, F55A11.10, F55A11.11, F55A3.6, F55A8.3, F55D12.5, F55F10.1, F55G7.1, F55H12.7,
F56A12.5, F56A12.6, F56A8.9, F56B3.11, F56B3.13, F56B3.15, F56B3.3, F56B3.4, F56B3.6, F56C11.3, F56C11.5, F56C11.t1, F56C9.10, F56C9.3, F56C9.6, F56D12.11, F56D12.t2, F56D12.t3, F56D12.t4, F56D2.9, F56D5.4, F56F11.1, F56F11.t1, F56F3.10, F56F3.11,
F56G4.6, F56H9.2, F57A10.2, F57A8.9, F57B10.17, F57C2.5, F57C7.12, F57C7.7, F57C7.8, F57G12.4, F58A3.6, F58D5.10, F58D5.12, F58D5.13, F58D5.t1, F58G1.11, F58G1.12, F58G1.2, F58G11.4, F58H7.10, F58H7.9, F59A1.15, F59A1.17, F59A1.6, F59A1.t2,
F59A1.t7, F59A2.5, F59A7.8, F59C6.15, F59C6.18, F59C6.19, F59H5.5, fahd-1, famp-1, farl-11, fars-2, fat-1, fat-2, fat-4, fau-1, fbp-1, fbxa-123, fbxa-140, fbxa-164, fbxa-176, fbxa-193, fbxa-206, fbxa-210, fbxa-211, fbxa-217,
fbxa-219, fbxa-66, fbxa-76, fbxa-77, fbxa-90, fbxb-100, fbxb-58, fbxb-85, fbxb-97, fbxc-23, fbxc-44, fbxl-1, fbxl-2, fbxo-11.2, fcd-2, fce-2, fdgt-1, fdps-1, feh-1, fem-1, fib-1, figl-1, fipr-17, fipr-29, fkb-6,
fkh-7, flcn-1, fld-1, flp-28, fog-1, fog-2, frg-1, frl-1, frm-1, ftn-2, ftr-1, ftt-2, fubl-2, fust-1, fut-4, gap-3, gba-1, gba-2, gbas-1, gbh-2, gclm-1, gcn-2, gdi-1, gei-1, gei-14,
gei-4, gex-3, gex-4, gfat-1, gfrl-1, gid-7, gid-8, git-1, gla-3, glb-14, glb-31, glb-33, gldi-2, gldi-8, glel-1, glit-1, gln-3, glod-4, glp-4, glr-6, glrx-3, gly-4, gly-6, gly-7, gly-8,
gmeb-1, gmpr-1, gmps-1, golg-4, gon-14, got-2.2, gpa-16, gpaa-1, gpap-1, gpc-2, gpd-2, gpdh-2, gpr-1, grh-1, grif-1, grsp-1, gskl-2, gsox-1, gsp-2, gst-27, gst-7, gst-9, gstk-1, gtbp-1, gtf-2H4,
gtsf-1, gvd-1, gyf-1, gyg-2, H03A11.12, H05C05.1, H05C05.2, H06I04.11, H06I04.12, H06I04.13, H06I04.14, H06I04.3, H06I04.6, H06I04.8, H06I04.9, H08J11.11, H08J11.13, H08J11.t3, H08J11.t4, H08J11.t5, H09G03.3, H10E21.1, H11E01.t1, H13N06.11, H13N06.8,
H14E04.2, H14E04.6, H14E04.8, H17B01.t1, H17B01.t3, H25P19.1, H28G03.9, H30A04.8, H35B03.1, H37A05.5, H41C03.3, hacl-1, hadb-1, haf-3, hal-3, haps-1, har-1, hars-1, hat-1, hcp-4, hecw-1, herc-1, herd-1, hex-3, hgap-2,
hgo-1, hil-1, him-1, him-17, him-19, hint-3, hip-1, his-24, his-37, his-42, his-67, his-68, his-72, hlh-11, hmg-1.1, hmg-1.2, hmg-12, hmg-20, homt-1, hop-1, hpa-2, hpd-1, hpo-12, hpo-18, hpo-29,
hpo-35, hpr-17, hpr-9, hrde-1, hrg-10, hrpa-1, hrpf-1, hrpr-1, hrpu-1, hrpu-2, hsb-1, hsp-1, hsp-110, hsp-16.2, hsp-16.41, hsp-3, hsp-4, hsp-6, hsp-60, hsp-90, hsr-9, hst-2, htp-3, htz-1, hut-1,
hxk-2, hxk-3, hyl-1, icd-1, idh-1, idhg-2, idpc-1, ifbp-1, ife-2, ifet-1, iff-1, iff-2, iffb-1, ift-43, ify-1, ikke-1, ile-2, ima-2, imb-1, imb-3, immt-2, imp-1, imp-3, ing-3, ins-17,
ins-33, ins-39, ints-1, ints-11, ints-2, ints-3, ints-4, ints-5, inx-21, inx-22, ipla-1, ipla-6, irld-34, irld-49, irld-50, iscu-1, islo-1, isp-1, itsn-1, ivph-3, JC8.17, jip-1, jmjd-4, jtr-1, K01A11.8,
K01A2.5, K01G5.10, K01G5.11, K01G5.12, K02A11.7, K02A4.4, K02A4.9, K02A4.t1, K02C4.2, K02C4.8, K02D10.8, K02E7.t1, K02F2.11, K02F3.2, K03C7.11, K04B12.2, K04B12.8, K04C2.10, K04C2.11, K04C2.t1, K04C2.t3, K04G2.4, K04G7.1, K05C4.4, K05G3.t1,
K06A4.13, K06A4.t1, K07A1.1, K07A3.3, K07A3.5, K07A9.6, K07C10.t1, K07C5.13, K07C5.2, K07C5.3, K07D4.2, K07E3.4, K08B12.6, K08C9.1, K08D12.3, K08E5.10, K08F11.1, K08F11.6, K08F4.14, K08F4.3, K09B11.4, K09E9.8, K09F6.10, K09F6.11, K09F6.13,
K09F6.3, K09F6.6, K09H11.16, K09H11.9, K09H9.5, K10C3.13, K10C8.4, K10D11.7, K10D2.5, K11D2.4, K11H12.12, K11H12.13, K11H12.8, K11H12.t1, K11H3.4, K12C11.6, K12H4.5, K12H6.10, K12H6.14, K12H6.15, kbp-4, kcnl-1, kel-3, kel-8, kin-14,
kin-29, kin-35, klp-12, klp-13, klp-7, knl-3, ksr-2, kup-1, lab-2, lact-4, lact-9, laf-1, larp-1, larp-5, lbp-9, ldh-1, ldp-1, lea-1, lec-1, lec-12, lem-3, lem-4, lep-2, let-418, let-49,
let-607, let-70, let-711, let-721, let-99, lev-11, lgc-9, lgg-1, lgg-2, lhgd-1, lias-1, lido-7, lig-4, lin-13, lin-14, lin-15B, lin-23, lin-24, lin-28, lin-36, lin-38, lin-46, lin-53, lin-54, lin-56,
lin-65, lin-66, lin-9, linc-1, linc-108, linc-131, linc-143, linc-27, linc-42, linc-50, linc-60, linc-78, linc-8, linc-81, linc-82, linc-84, linc-90, linc-91, linc-92, lit-1, LLC1.120, lmtr-3, lmtr-5, lnkn-1, lon-3
